P04394 Thyrotropin releasing hormone receptor signaling pathway
Mus musculus, miEAA, miRWalk Pathways mature

microRNAs (25):
mmu-let-7b-5p mmu-miR-124-3p mmu-miR-136-5p mmu-miR-143-3p mmu-miR-145a-5p mmu-miR-149-5p mmu-miR-15a-5p mmu-miR-17-5p mmu-miR-181a-5p mmu-miR-190a-5p mmu-miR-19b-3p mmu-miR-223-3p mmu-miR-24-3p mmu-miR-26a-5p mmu-miR-297a-5p mmu-miR-301b-3p mmu-miR-324-3p mmu-miR-340-5p mmu-miR-34b-5p mmu-miR-362-5p mmu-miR-425-5p mmu-miR-541-5p mmu-miR-758-3p mmu-miR-7b-5p mmu-miR-9-5p
